purine nucleoside transmembrane transporter activity
Homo sapiens, Gene Ontology annotations

Enables the transfer of a purine nucleoside, a purine base covalently bonded to a ribose or deoxyribose sugar, from one side of a membrane to the other.

Identifier: GO:0015211
Parent terms: is a nucleoside transmembrane transporter activity
Child terms with annotated genes: S-adenosyl-L-methionine:S-adenosyl-L-homocysteine antiporter activity (1)
Aspect: molecular function
Evidence codes: IBA biological aspect of ancestor; IDA direct assay; IEA electronic annotation; ISS sequence or structural similarity; TAS traceable author statement

Genes annotated directly (3):
- SLC28A2 (solute carrier family 28 member 2): enables, IDA (has target start location external side of plasma membrane; has target end location cytoplasmic side of plasma membrane; has input adenosine; has target start location external side of plasma membrane; has target end location cytoplasmic side of plasma membrane) PMID:10087507; TAS PMID:9435697; IBA
- SLC29A1 (solute carrier family 29 member 1 (Augustine blood group)): enables, IDA (has input adenosine; has target start location external side of plasma membrane; has target end location cytoplasmic side of plasma membrane) PMID:9396714; ISS (has input adenosine; occurs in striatum; has target start location external side of plasma membrane; has target end location cytoplasmic side of plasma membrane); IEA
- SLC29A2 (solute carrier family 29 member 2): enables, IDA (has input adenosine; has target start location external side of plasma membrane; has target end location cytoplasmic side of plasma membrane) PMID:9396714; ISS (has input adenosine; occurs in striatum; has target start location external side of plasma membrane; has target end location cytoplasmic side of plasma membrane); IEA

Further genes annotated to more specific terms (1):
SLC25A26
